Dnmt1 (DNA methyltransferase 1)
Mus musculus, TFLink, small-scale evidence

Targets (5):
- Cdkn1a (cyclin dependent kinase inhibitor 1A): inferred by curator [TRRUST]; PMID 19056828, 29087512
- Dnmt1 (DNA methyltransferase 1): inferred by curator [TRRUST]; PMID 29087512, 23457487
- Epcam (epithelial cell adhesion molecule): inferred by curator [TRRUST]; PMID 20940408, 29087512
- Mt1 (metallothionein 1): inferred by curator [TRRUST]; PMID 12417732, 29087512
- Trp53 (transformation related protein 53): inferred by curator [TRRUST]; PMID 24006445, 29087512
